GO term: pantothenate transmembrane transporter activity
Species: Aspergillus nidulans FGSC A4
Database: Gene Ontology annotations
Description: Enables the directed movement of pantothenate across a membrane. Pantothenate is the anion of pantothenic acid, the amide of beta-alanine and pantoic acid; it is a B complex vitamin that is a constituent of coenzyme A and is distributed ubiquitously in foods.
Identifier: GO:0015233
Synonyms: vitamin B5 transmembrane transporter activity
Parent terms: is a monocarboxylic acid transmembrane transporter activity; is a modified amino acid transmembrane transporter activity; is a vitamin transmembrane transporter activity
Aspect: molecular function
Evidence codes: IBA biological aspect of ancestor

Genes annotated directly (3):
- ANIA_03232 (putative MFS pantothenate transporter): enables, IBA
- ANIA_02663 (uncharacterized protein): enables, IBA
- ANIA_10861 (uncharacterized protein): enables, IBA
